# Atypical lymphocyte

Organism: Homo sapiens
Source: DisGeNET, all sources
Class: Finding

Score 0.1 to 0.3 (13):
- ADA (adenosine deaminase)
- CD28 (CD28 molecule)
- CTLA4 (cytotoxic T-lymphocyte associated protein 4)
- IL2RG (interleukin 2 receptor subunit gamma)
- IL7R (interleukin 7 receptor)
- LIG4 (DNA ligase 4)
- RAG1 (recombination activating 1)
- RAG2 (recombination activating 2)
- RMRP (RNA component of mitochondrial RNA processing endoribonuclease)
- TNFRSF1B (TNF receptor superfamily member 1B)
- TNFRSF13B (TNF receptor superfamily member 13B)
- CHD7 (chromodomain helicase DNA binding protein 7)
- DCLRE1C (DNA cross-link repair 1C)

UMLS: C0221277
